Organism: Arabidopsis thaliana
Source: AGRIS AtRegNet (part 1 of 2)

DAP-seq targets, PMID 27203113 (3513):
WAK4, AT2G47890, AT4G12830, AT2G21235, AT5G35735, COR27, RH1, AT5G51190, SETH1, AT5G24690, AT5G65900, AT2G42150, AT2G41990, IQD13, SBT3.3, AT1G07210, AT2G21960, HIR2, FH8, AT2G01990, AT2G37140, AT2G01913, AT5G06470, AT4G38870, AT2G37190,
AT2G14370, TIM10, AT1G32780, PUP4, AT4G12100, AT2G18520, SULTR3;1, AT1G52960, AT5G04440, emb1427, AT4G03450, AT3G60647, AT2G28920, PANC, AT5G35860, AT5G54540, AT5G38000, UMAMIT29, CYP96A10, BBX27, PRPL28, AT1G14640, AT3G59130, AT1G58235, AT4G22285,
AT2G31080, AT3G03960, AT3G07120, PC1, AT4G00940, SOS2, AT4G11210, OVA6, SRF3, AT4G19420, ERF2, WOX4, AT1G67340, IGMT5, AT2G46170, AT3G23770, ECHID, SNRK2.3, AT2G39980, AT3G45530, AT3G42645, MUG8, FZL, EMB1968, AT5G53588,
AT2G07590, IDD4, TTL3, AT3G47980, AT1G21070, AT2G40430, XRN2, AT5G60190, AT1G78910, PERK1, AT2G36030, AT2G42365, MTO3, PME61, AT3G31970, ARG1, AT5G22050, OPT9, TIL, AT5G16810, PLA-I{beta]2, CTF7, ECP63, AT3G51265, AT5G44020,
AT3G61160, ATTPPA, ZIP4, AT1G76800, RRP41L, AT5G64650, PFK2, AT2G14030, NOP56, AT2G13125, AT1G58390, AT-HF, AT4G08210, AT3G17530, KNAT4, PBA1, DGD1, AT1G62240, AT5G26810, AT1G08120, AT5G19090, AT2G20590, PROPEP3, AT3G22720, AT5G27870,
AT3G15480, AGT3, scpl20, AT4G11320, AT5G65320, AT5G20740, ATHB-15, MAPKKK14, AT2G35880, AT3G46050, AT3G29781, SUP, AT1G33420, AT3G25060, AT5G01080, UMAMIT12, SYCO ARATH, AT3G03990, AT2G15185, WRKY10, FAH1, SLD2, ABI3, AT2G36571, AT2G29810,
AT3G15860, HA3, PEI1, AT1G73885, AT5G44760, AT1G68440, AT3G19950, AT1G03140, AT1G76980, ICL, WRKY66, ZFP6, AT1G42620, AT3G47610, HDG8, AT5G61180, CMPG1, AT5G08670, CYP76G1, AT4G27360, ZEU1, ELIP1, LEA, ALPHA-VPE, POR,
UGT73B1, AT4G33820, AT2G26450, AT5G46915, AT1G50590, AOP1, AT3G30839, AT5G14980, AT2G16170, CYCD3;1, AT5G07670, AT2G06500, ESC, UBA1, OBP4, AT5G28821, AT4G08890, GMD1, AT1G03270, YSL1, AT1G47970, AOX1C, AT5G06520, PCK2, WRKY32,
AT1G41810, AT5G56380, MYB10, AT3G28510, GS1, UGE1, AT4G00750, GDPD2, UBP22, p24delta5, AT5G44572, AT1G15260, NHX3, CYP81D8, ACT7, AOX1B, HAP2, AT1G22120, AT5G27944, KCS2, AT1G45063, HAOX1, LIN2, AHL19, E2F3,
AT5G01070, AT4G02740, AT1G06860, AT3G48950, KAT3, AT4G07810, AT1G73860, AT5G24940, ABCG25, GolS10, AT4G35070, GATL3, AT4G07931, AT5G50290, HAI1, CYP707A3, AT4G38480, LECRKA4.3, AT4G16750, AT5G08565, AT4G17440, AT3G29310, BZIP61, AT1G12500, PTAC6,
XTH28, AT3G32465, AT1G02020, AT1G26665, AT3G28590, CLE5, GPAT6, AT4G01730, AT1G70010, AT1G12423, CYCD3;3, AT5G02860, AT3G27120, AT3G61280, AT2G46780, AT3G05425, AT1G58561, PERK11, AT5G37710, AT5G31770, AT3G62780, RBP47B, AT1G49990, AT4G28840, AT1G09920,
AT5G24206, AT5G19110, SDG29, AT1G28690, SEP2, ICDH, AT3G06840, AT4G35160, AT4G10260, PG2, AT1G52330, AT5G57500, PERK8, IQD23, AT5G50780, AT3G19920, PSKR2, AT2G27940, CHX27, AT5G65535, PLP9, AT2G47740, NAC032, SVR1, AT5G48430,
GRXS13, PMDH2, AT2G22955, AT5G23890, ESR1, AT2G36780, AT5G06220, AT3G05220, MEE53, FLA18, AT4G15520, AT2G12407, WSD1, AT3G23530, OFP8, AT2G39400, STR18, BAS1, AT1G50970, AT1G44050, AT3G06070, GEA6, AT5G23250, UBC16, AT3G24180,
AT4G09630, DJ1A, bZIP1, AT4G20080, RACK1C_AT, PnsL2, GIP1, NIMIN-2, AT4G32030, RLP3, AT5G35756, NUB, MAN7, CYP81D5, AT4G10990, AT4G24050, AT5G25930, B73, AT1G62850, STY17, UMAMIT19, AT4G36600, AT3G01690, AT5G42510, AT4G06497,
AT3G44160, AT3G33055, BZIP25, HBI1, AT1G17860, AT3G05980, NHO1, LAP6, AT1G73390, AT4G23040, AT1G06030, AT5G18840, AT2G47500, AT3G61930, UGT71B5, AT4G22592, TOC75-III, XT1, EMB3120, AT5G18800, DIM1A, GSL11, AT1G72200, AT2G04150, AT1G75140,
GILP, RAB28, BBX32, AT1G05040, AT1G21290, AT5G39000, AT3G20557, AT3G42580, MUR3, MIR158b, RR22, MIR414, AT1G64130, AT4G02320, PP2CA, AT1G52942, AT1G03990, AT1G80440, CYP86A2, WRKY54, BES1, AT1G04290, AT5G67010, WRKY22, PAO5,
AT1G78020, AT1G66850, AT1G66630, AT1G28080, RSL4, AT1G36225, AT5G46874, AT5G01760, PSK4, AT2G25052, AT3G56260, MP, AT5G02025, AT3G11100, AT4G03010, AT3G15930, AT3G45460, AT5G51490, KCS3, AT1G03220, PAB8, AT3G28430, AT3G62580, AT3G62280, AT3G50370,
AT2G29780, AT3G27970, AT2G38823, AT4G03920, AT5G53230, CYP705A20, RP1, AT5G18140, AT4G06636, AT5G49525, AT1G36925, MYB110, BON2, AT3G42160, AT1G08900, PIRL9, YDA, AT5G09760, AT1G14710, AT1G51355, ATMS1, AT4G00695, AT4G36850, ORA59, MIR165b,
AT4G34920, AT2G44290, ERF-1, TBL1, AT2G40530, AT3G46990, LON4, AT5G29624, AT2G25390, AT5G14240, AT1G70280, AT4G18580, AT3G03280, AT5G17070, AT3G41761, AT1G07870, AT2G03937, AT3G57620, SIB1, AT1G20500, PROPEP6, AT5G59070, AT3G12545, LRL1, AT5G46630,
CYCD4;1, AT3G23860, MMP, CAD5, AT1G16445, AtPOT1a, TPS11, AT1G05370, MAPKKK18, AT2G12730, AT5G41835, AT5G14470, AT3G51750, AT4G28815, PETE1, PUB29, CYP83B1, SHV3, AT3G18230, WRKY7, FLA17, AT1G11670, ADK, XERO1, AT4G26980,
AGO3, AT4G31230, EMB2820, UGT88A1, AT4G02940, AT1G27660, EXL6, AT2G12340, PSBR, AT3G24190, GH9B13, AT2G18480, AT1G08440, AT5G18940, AT5G58810, OPR1, PP2-A13, AT1G30282, SVL1, AGF2, NRT1.1, AT1G60590, ABCB3, WRKY46, PRS,
CBL2, LSU3, TCP24, SOB3, AT3G14830, CYP82F1, AT4G05091, AT4G35905, HB26, AT1G74830, BPC6, AT1G72100, AT1G68330, RLP11, AT5G20970, RTM2, AT4G30490, AT1G31240, RD28, HDA9, AT3G42798, SUO, STP2, AT5G16110, AT2G04500,
AT5G44360, LAC10, HPR, AT2G24140, AT1G22767, AT4G11730, AT2G25500, AT3G61720, AT1G62181, DOX1, HB-2, SCPL45, ZIP5, AT5G65445, NAC019, AT5G33442, AT2G34357, AT2G40050, AT3G14380, PDH-E1 BETA, CYP714A2, CYP94B1, AT3G43583, LSH5, ATAF1,
AT5G17090, HAG2, GATB, AT4G08956, AT5G05790, MAKR1, AMT1;3, AT3G09690, AT4G10150, CYB-1, AT5G60250, AT1G12244, AT2G43690, ABCB9, AT4G03565, AT1G31670, AT5G57510, AT4G24610, AT5G08440, HGO, SVL2, AT3G12930, AT1G50380, AT2G30310, ZFP2,
AT1G77290, AT2G30840, WRKY48, AT5G37490, AT4G07943, TRN1, AT5G09975, AT4G16430, AT1G21830, UKL2, WRKY70, AHL20, AT4G37705, AT3G04500, FLA2, AT3G10510, COL4, CBL10, AT3G19895, AT3G59940, SEOa, AT1G43897, AT3G44190, AT5G64480, PCL1,
GA1, AT3G44400, NRT2.6, AT5G53135, UNE10, CLT2, AT5G35205, PIL6, AT1G14490, AT5G49680, GAMMA CAL2, AT1G72210, MYBC1, AT3G44380, PLDP2, AT4G33660, TRM9, AT3G49200, SBTI1.1, 4CL8, AT5G35690, PSBO2, FED A, AT3G29385, AT2G11140,
AT1G79170, ACX2, ZFP4, AT5G67620, AT1G09160, AT1G47300, AT1G16500, AT3G11385, ECA4, AT3G15534, ABCB7, ftsh3, EDA39, AT1G29870, AT3G11325, AT3G18190, HMA2, VND7, GBF3, SPIK, AT3G61980, AT5G27460, AT3G58450, TUB5, GLU1,
ASG3, LOX6, YLS9, AT1G68920, AT3G14220, EMB269, AT4G17700, AT5G65440, AT1G17970, LBD20, AT5G33393, AT4G33040, AT2G24550, AT5G16340, GRX480, MNS2, SDR3, AT1G43030, AT5G47030, AT4G22810, AT2G28270, AT2G16586, AT5G16700, AT5G56120, RGF5,
AT1G36035, AT3G53950, AT1G16670, AT3G20555, AT5G60680, AT5G58840, GSTU1, mtLPD2, PWP2, AT2G46995, PIL2, AT1G12050, AT3G51760, AT2G11950, ARAD1, SKIP6, AT3G60670, AT1G77932, TSO1, EMB25, AT4G30993, GPX6, AT5G07970, SOS3, AT1G80290,
AT4G39900, CNX1, AT3G25290, RFL1, PRA8, AT4G08455, AT5G54040, AT1G24310, AT3G17070, CLPP4, AT4G02310, AT1G48100, SEC8, MYB111, IAA16, AT1G11770, HD2B, AT4G29110, NF-YC7, FRD3, ANT, AT4G35610, PPC3, AT1G17360, AT1G32190,
AT1G31220, AT4G17800, AT3G43310, AT1G36230, AT5G37350, AT3G03570, AT5G56140, AT3G17675, AT2G37220, AT3G04270, AT2G38390, ABI5, AT1G08735, UMAMIT23, AT3G07510, MYB94, AT4G13030, LBD16, AT1G68500, LBD11, UGT75B1, AT4G03540, AT2G28660, AT1G68850, CYP89A5,
AT5G41850, AT1G29180, BBX28, AT2G44370, AT5G65370, AT5G41170, AT4G14020, GALS2, AT1G35840, WRKY62, AT1G56555, AT5G41460, LNG1, AT5G17440, AT3G24517, AT5G16285, ABCG35, MRH6, AT2G01008, AT3G50850, AT2G24370, ATPMEPCRC, AT2G04740, MRL1, AT5G64550,
SQE6, ERH3, RMA3, AT3G19070, AT3G32385, AT3G19890, AT3G15980, AT5G40790, AT1G30820, AT3G27270, AT1G51210, AT2G17500, AT5G49440, ARI3, ESP4, TPP, AT3G23840, HK3, AT1G49920, AT2G45040, AT3G09730, AT1G12667, AT5G27902, AT4G09760, PPC1,
AT5G05250, AT2G28480, ANAC087, GA2OX4, LON1, AT3G60150, AT2G18860, TCP4, PTAC13, CRT1b, CMT1, ALDH3F1, CIPK20, RFC3, AT2G29260, CYP706A3, AT4G10550, AT3G33151, AT3G25727, AT5G36200, AT1G11230, GCT, AT1G15290, AT1G76070, AT5G07870,
EFS, AT4G01810, AT5G32122, AT5G28150, AT1G19840, PLDBETA2, AT3G20015, LBO1, NF-YB11, AT1G14200, PTAC17, AT5G28300, AT1G73875, AT2G46140, AT5G42250, MYB73, AT1G58230, UMAMIT16-psi, AT2G46375, BCP1, AT2G12470, AT5G42760, AT2G31920, AT5G15140, AT2G40130,
AT2G02830, AT3G18470, ABO3, ANK1, AT2G30690, AT5G60260, MIR169i, AT4G16330, COL3, AT3G09630, SIRANBP, AT4G01516, ENDO5, AT5G55135, AT3G61900, CSLA02, NAC102, LARP6b, AT5G63080, AT2G36810, AT2G21810, AT5G64180, AT3G05440, AT5G33428, AT1G64560,
CRK36, AT5G23400, AT3G45040, AT4G23590, AT2G24513, PER64, AT3G26260, AT3G21600, IREG1, RUXF, AT5G49850, AT1G15670, MFP2, CPI1, PID2, AT1G75810, AT4G06670, MPK6, TK1b, AT5G16740, AT2G01020, GT2, AT5G44520, AT2G01640, CRK3,
SCL3, AT5G27900, AT5G65170, AT2G42390, AT5G51560, CASP1, ACA8, NLM1, AT5G60966, AT5G21280, AT1G44941, AT3G19870, AT3G03420, AT5G38197, AT4G05380, AT1G66480, AT1G47860, AT5G58750, FT, AT5G02570, MRPL11, SPHK2, F8H, AT1G55380, AT1G74140,
AT5G23100, AT1G53950, AT3G54200, CYP71A22, AT1G19660, MYB26, TAR1, REM1, BKI1, AT1G34420, AT2G44300, AT4G22770, JAL31, LUP1, AT4G37895, AT4G31890, AT5G64030, LURP1, ARD3, AT4G18250, FH6, PIN6, AT2G19540, AMT1;2, AT2G39430,
AT4G04525, AT1G04420, AT1G32890, AT2G18190, AT2G39415, AT4G33905, DSPTP1, AT5G23405, AT5G18610, MYB2, AT2G39000, BMY3, AT2G25737, AT3G10020, OFP6, AT1G26890, SPHK1, PIMT2, AT4G06549, OFP16, AT2G27229, AT3G10840, AT5G42280, AT2G17695, AT2G35590,
KNAT1, AT3G28940, BLOS2, AT1G47470, CYCJ18, AT2G14460, SCRL7, AT2G39210, AT3G31023, ARI11, GLT1, AT1G67680, ZF1, ckl4, LSM3A, SAH7, GGPS6, AT5G22450, AT2G47680, AT3G26770, AT3G52630, GBF2, AT5G37560, AT3G16712, DHDPS1,
AT3G05260, AT1G58460, AT1G62760, AT5G02690, STT3B, AT3G19990, NAC047, DOF4.7, AT4G14165, CYP94B3, CKX4, AT2G26940, STY8, AT5G35965, AT3G02370, MYB33, AT1G65032, NAM, AT1G54955, CBSX4, UMAMIT17, AT4G27790, AT1G15840, AT1G68820, AT1G32880,
NRPA1, CYCP4;3, AT1G66190, AT5G59100, AT1G63290, AT2G41710, AT5G65130, AT1G67930, MYB117, HEME2, AT4G28570, AT1G29380, MTR4, AT5G22460, TPK1, AT5G48700, AT2G33630, UMAMIT26, AT4G27450, AT1G77730, RGL1, AT4G02000, AT5G35910, AT2G03250, AT1G11800,
AT2G15320, AHL22, AGL95, PSEUDOSRKA, ACT12, AT5G35680, EMB93, AT3G10350, PSD3, AT1G32950, AT5G02090, AT1G33102, AT1G19480, AT1G47410, LSH6, AT3G56030, AT5G12060, CRT1a, AT5G64850, SDG14, AT5G09280, AT5G33422, AT5G01170, AT4G33930, AT3G50010,
AT1G17540, SAR1B, AT1G67750, TPI, AT1G48700, AT2G07020, AT3G29230, ATG8E, AT3G47875, CKX5, NAC099, FUS3, AT1G14950, AT1G72530, RBL10, CYS1, AT1G69800, AT1G64530, PKP-ALPHA, YUC6, AT3G44810, ETP1, AT3G13223, AT1G74460, AT2G13542,
AT4G21366, AGO5, AT1G77340, BOR4, CNX7, AT4G30790, NAGK, AT3G21460, AT1G12451, AT4G08695, BHLH101, DER1, AT4G36980, AAE14, AT1G48090, AT3G51000, CYP86A8, AT4G01380, PLAT2, AT2G45590, LHCB4.3, CRU2, AT5G24210, NDT1, FKF1,
AT2G22880, AT5G34930, CLV3, AT2G31520, ACA9, MYB3R-3, KPL, CP1, AT3G06130, RKL1, AT5G52220, AT3G14067, AT1G78110, MIR426, MIR160a, HTA13, AT2G44130, EMB1290, FPF1, BAP2, AT4G34930, AT4G12290, AT2G01275, AT5G43066, AT2G14180,
AT3G42590, AT3G20700, U3B, AT3G31403, AT5G35425, AT1G58007, AT1G09520, PLL3, AT3G16560, HAC2, ASP5, AT4G00752, PRN, AT3G29792, AT5G60142, AT2G17115, AT2G33710, XND1, AT3G09010, ROPGAP3, AT2G06780, MEF22, CAK1AT, AT5G09830, AT5G28926,
CNGC18, AT1G48080, AT5G67200, AT5G17960, AT1G18780, AT1G71760, AT3G53040, PAP19, AT4G12170, AT2G37950, AT2G43240, FEY, AT2G30760, AT2G07160, AT2G19806, PSAE-2, AT3G62990, AT5G63740, NCLPP7, DEAR2, MYB56, BTS, AT5G64552, PHV, B70,
BRX-LIKE3, RPD1, SHOT1, AT3G10185, NFU1, MYB84, AT3G57570, AKN2, IQD5, BOA, AT1G72660, APK1A, AT3G06870, AT4G09520, AT1G15890, AT1G45020, AT3G03790, AT1G23910, AT5G52530, AT3G51930, IQD22, AT1G48960, AT4G18920, AT2G45630, SDR2,
AT1G21320, AT5G01320, PSK2, PARVUS, AT1G60010, AT3G24670, AT3G55240, TOM20-4, AT1G36850, TBL5, MCCA, HAM3, AT5G28287, AT4G33550, AT2G04680, HTB11, ASY1, BEE1, AT1G80910, AT4G23530, THA1, AT4G29240, AT3G18350, ARF19, MYB112,
AT5G45650, SUVH7, MEF18, AT3G03100, HSP1, TBL22, AT1G55590, WES1, AT5G19390, AT1G43883, CKX2, AT2G21430, AT1G49260, AT4G23880, AT2G40230, UMAMIT36, UGT76B1, PDIL1-1, AT4G12790, AT3G61117, AT1G05860, AT5G03750, AT2G43120, IBS1, AT1G05020,
OCP3, NFS1, ZIP7, AT1G23160, AT3G25600, AT1G76360, AT1G01540, ERF1-2, AT5G49370, AUG5, AT5G58680, AT1G60070, AT5G22760, EIF3C, AT5G25080, AT4G33480, GAMT1, AT5G59130, BGAL1, AT5G58400, AT5G42140, AT3G62725, AT5G54890, PERK14, HCEF1,
NUDT18, AT5G35555, AT1G42480, AT4G15040, LCR16, AT2G04395, AT5G03285, AT1G78010, AT4G23510, UGT84A1, OXS2, AT3G09540, AO, mMDH2, MAPKKK15, AT5G67410, AT1G11480, AT2G40600, AT5G60520, AT1G08210, IQD25, AT4G10500, PLL2, AT1G77220, AT1G74910,
AT2G22590, AT5G03350, AT4G26910, AT3G08780, AT1G74580, AT2G02610, AT5G66260, AT4G28790, EXPA1, AT5G67290, CYP72A15, AT2G25970, TAA1, UMAMIT28, AT1G02040, EMB2766, AT2G25330, SLOMO, AT1G19330, AT3G46380, Tudor2, AT1G37113, CYP96A14P, DOF1, AT2G25760,
AT4G35670, AT1G07990, AT1G68470, AT1G54700, AT5G38195, AT1G44478, AT4G21950, AT1G23230, PIRL7, AT5G35230, IAA8, AT5G52960, AT1G50630, SIG4, OFP7, ZF3, MYB43, AtS40-3, AT5G45880, AT1G11145, ABCG29, scpl46, MYB15, AT3G12900, AT1G11390,
AT3G01260, AT5G22560, PAP8, AT3G33058, AT4G20830, VCS, AT3G29033, BPEp, AT2G39170, AT1G02391, AT1G28020, AT4G34630, GSTU11, AT3G20240, SIB2, TCP3, EXPA21, AT5G09560, AT5G44220, AT4G16640, AT3G45020, AT1G18130, SRS3, WRKY20, NCED4,
AT5G52500, MYB4R1, OBP2, AT5G08230, AT5G05140, EXL5, NAC057, AT2G18570, AT2G26920, AT3G43830, AT2G45460, AT4G13100, AT1G68200, AT3G54000, AT2G07703, LEA7, AT2G23890, AT1G59790, AT5G04730, AT3G17750, AT1G10095, AT3G16750, AT1G13930, AT3G42220, SIP4,
AT3G01860, AT5G43535, AT4G04630, ARR4, PUM21, AT5G11070, AT5G61820, GSTU22, AT2G22760, AT1G73620, THIC, AT5G09720, BGLU28, PAM68, ECT6, AT5G15500, NUDT10, AT1G44740, AT4G31350, AT5G59050, PDH-E1 ALPHA, AT5G46295, AT4G26030, AT4G26400, GDU3,
AT5G36930, MIR862, AT5G08270, SPS1, AT3G13740, AT4G12700, AT4G07460, AT3G22845, AT2G23230, AT5G15000, CYP71A13, AS1, AT1G70380, G6PD2, AT3G06590, PGSIP5, CNX3, AT4G15450, AT5G26160, AT1G66553, AT1G07500, AT5G51830, AT2G15610, MIOX4, MIR158a,
CRR3, AT1G10385, AT1G34280, AT3G57830, JAC1, AT2G42955, AT5G27880, AT1G25400, AT5G66340, FLP, AGC2-1, AT2G25185, AT2G43480, CYP702A7P, ACAT2, AT5G37473, AT1G79540, AT1G18210, RECA2, AT3G59300, AT4G07686, COPT1, AT1G55700, PAP3, AT5G44569,
AT4G35270, AT5G17750, ROP9, ATG8G, HB-3, AT2G03650, AT5G38550, AT5G16140, AT3G58670, AT5G53048, MYBR1, AT3G05937, TSF, ERF12, AT3G15280, AT4G18205, AT4G08765, MEE15, ALF4, GALS3, AT3G56390, GATA13, AT1G41760, AT5G49700, LPR1,
AT1G17620, AT5G01210, AT3G62097, ACR12, AT1G20890, AT2G20670, SAG29, AT3G23190, MIR164b, AT3G10910, WRKY57, AT1G03830, AT5G28580, UND, AT1G50930, AT5G35660, AT3G11280, HWI1, scpl33, MBD7, ABCG8, AT1G47946, ZIP10, AT5G17820, AT3G48480,
GI, AT1G76240, AT1G78995, AT3G55680, AT3G14250, AT1G72570, AT1G10657, AT1G10380, ATLP-1, AT2G36261, FBS1, ABCC8, ELF5A-1, AT1G45207, AT1G52320, TIN1, ATPMEPCRB, AT3G44140, AT1G04000, AT3G60965, AT1G29041, EDA12, PUMP1, HOG1, ACS2,
NDT2, AT2G47870, GGT4, AT3G58060, AT3G48240, RKP, ALP, AT3G27809, AT3G46183, PUM22, AT4G00305, TLL1, RUP1, CRK42, AT1G30784, AT3G30214, LPR2, AT3G60690, AT2G20360, AT5G46230, AT4G14050, ARI13, AT2G01023, AT5G35710, AT1G62886,
ANT1, AT2G42950, HSL1, AT2G28780, ACDO1, AT4G00870, AT5G19640, AT1G09665, AT5G47830, AT1G68905, AT1G30473, QWRF2, AT4G15270, BRG3, AT2G11910, AT5G30428, AT5G28928, AT5G14120, AT2G25310, AT5G56800, KAK, AGO2, AT4G16870, GRF2, AT3G26240,
LLG3, PSRP3/1, GIK, AT2G41870, AT1G20800, PYL5, AT1G79160, TEL1, OBP1, AT1G34575, MGT7, JAZ11, AT4G24265, AT5G17540, AT1G33430, AT2G21390, MGT5, AT3G36659, AT1G30640, JAG, AT1G67855, sks11, AT4G18255, AST91, AT5G16170,
WRKY38, AT1G06010, RHS12, AT5G36260, AT2G17860, AT5G27690, AT3G52510, BZIP24, AT5G01712, RNEE/G, DEG3, AT5G44410, CYP78A8, AT3G04050, AT2G11870, AT1G61840, VAB1, AT4G39700, AT5G44440, CRR42, DIC3, ELF4-L4, SIP1, ALDH2C4, PLPB,
AT1G25570, DGK2, HK5, AT5G27967, AT5G38540, SWEETIE, LBD18, RPF2, AT1G34580, AT2G11005, AT1G63750, AT3G29240, MYB99, AT3G27600, PHR1, AT2G09589, AT2G25260, AT1G67920, MIR156e, UMAMIT3, AT3G60910, AT3G60380, AT4G32480, ARR9, BGLU16,
AT5G11242, AT1G47370, AT1G04470, AT3G30160, CIPK23, AT5G42110, AT2G14090, ANTR2, BUD2, MIR391, AT5G18360, AT1G68810, HB-8, FIP1, UGT74F2, AT3G32897, AT1G20030, ATL63, AT1G35980, AT1G79420, AT3G04320, AT1G60990, AT4G38490, BUB3.1, CSLA11

Transcription factor: TGA4 (AT5G10030)
